Organism: Homo sapiens
Source: Harmonizome dataset GO Biological Process Annotations 2025
Set type: biological process
Association: gene-biological process associations from curated gene annotations
Measurement: association by literature curation

Genes (21):
ATAD5, ATF5, AURKA, CCNQ, CDK10, CDK2, CDK3, CDK4, CDK6, CDPF1, CENPF, DYRK3, ING4, KCNH5, KIF14, MACROH2A1, NEK10, NPM1, TP53, USP17L2, USP50

Gene list: regulation of cell cycle G2/M phase transition
Any process that modulates the frequency, rate or extent of cell cycle G2/M phase transition. (Gene Ontology, GO_1902749)
Link: http://amigo.geneontology.org/amigo/term/GO:1902749
